Gene list: positive regulation of oocyte development (GO:0060282)
Species: Caenorhabditis elegans
Database: WormEnrichr library Coexpression Predicted GO Biological Process 2018
Set type: genes predicted for the term from their co-expression with genes already linked to it

Genes (200):
tdc-1, natc-1, puf-8, mrp-4, swah-1, zwl-1, ima-1, mex-6, mrp-7, samp-1, cgh-1, eif-2A, mex-1, clk-2, snpc-1.2, usip-1, vha-7, rga-3, pzf-1, dagl-2, vps-35, ima-2, cpb-3, daf-18, sqv-5,
gld-4, acly-2, sec-31, meg-2, abi-1, zyg-9, meg-1, nos-1, zif-1, tbc-20, F44E7.4, pold-1, app-1, ikke-1, rbg-3, cyp-31A2, gla-3, gpd-4, ifet-1, wago-4, chc-1, zipt-7.1, elli-1, slfl-5, lst-4,
hrde-1, K12D12.5, skn-1, cye-1, par-4, mre-11, npp-9, srdf-3, wee-1.3, pgm-3, cdc-25.1, rpn-1, npp-14, mex-5, cyb-2.2, cept-2, rnp-8, ntl-2.2, efa-6, ZK973.1, cdc-48.1, marc-3, rabx-5, pgap-1, acl-8,
uba-1, T09F3.2, pyk-1, gpd-1, pup-2, wrn-1, ced-3, puf-6, rde-3, puf-5, hmg-12, dab-1, lin-41, plk-2, tat-3, prg-1, puf-3, pie-1, meg-4, sun-1, psme-4, hxk-1, xpf-1, ZK524.4, kars-1,
sms-1, ctns-1, hrdl-1, ect-2, C36A4.4, inx-22, egg-4, rml-1, nos-3, nprt-1, F25G6.9, gfat-2, rpn-5, rict-1, aka-1, fcho-1, ntl-3, hrpk-1, ooc-3, apx-1, orc-1, oma-2, rcor-1, usp28, mogs-1,
daz-1, T05H10.1, glh-2, kca-1, cpb-1, tbp-1, spn-4, ife-3, nfx-1, sep-1, cyld-1, C04B4.2, gld-2, pos-1, cpg-2, kin-4, gpa-16, cul-3, gen-1, plin-1, inx-14, drp-1, rpn-2, sec-16A.1, unc-11,
szy-4, ptr-2, sip-1, rpt-1, T12C9.7, gld-3, lin-36, pygl-1, wip-1, gon-14, sqv-1, csr-1, cpg-1, cpna-3, ufd-3, him-3, lin-45, cpar-1, par-3, cec-10, rme-2, zyg-11, acl-6, C01F1.6, Y57A10A.31,
egg-5, mtm-6, mes-1, F26F2.7, edc-3, T04A8.7, vacl-14, gfat-1, cyb-2.1, pitr-1, spe-39, nhl-2, atx-3, npp-7, num-1, xpc-1, sqv-7, F52B5.2, hop-1, glp-1, sel-11, sel-5, lip-1, tbc-2, ran-3
